Organism: Schizosaccharomyces pombe
Source: Gene Ontology annotations
Aspect: biological process
Evidence codes: EXP inferred from experiment; IBA biological aspect of ancestor; IC inferred by curator; IEA electronic annotation; IMP mutant phenotype

Genes annotated directly (23):
- mcs6 (transcription factor TFIIH associated cyclin-dependent protein kinase Mcs6): involved in, IMP PMID:19328067
- srb10 (mediator complex cyclin-dependent protein kinase subunit Srb10): involved in, IC PMID:10625684
- pmc4 (mediator complex subunit Med4): involved in, EXP PMID:28467824
- med8 (RNA polymerase II mediator complex subunit Med8): involved in, EXP PMID:28467824
- med20 (mediator complex subunit Med20): involved in, EXP PMID:28467824
- med9 (protein Med9): involved in, EXP PMID:28467824
- med11 (mediator complex subunit Med11): involved in, EXP PMID:28467824
- med18 (mediator complex subunit Med18): involved in, EXP PMID:28467824; IBA
- srb7 (mediator complex subunit Med21): involved in, EXP PMID:28467824
- sub1 (transcription coactivator PC4): involved in, IEA
- cdk11 (Cdk11-cyclinL compex kinase subunit Cdk11): involved in, EXP PMID:23122962
- med10 (mediator complex subunit Med10): involved in, EXP PMID:28467824
- srb4 (mediator complex subunit Med17): involved in, EXP PMID:28467824
- pmc3 (mediator complex subunit Med27): involved in, EXP PMID:10625684
- srb6 (mediator complex subunit Med22): involved in, EXP PMID:28467824
- cha4 (transcription factor Cha4): involved in, EXP PMID:20404084
- med14 (mediator complex subunit Med14): involved in, EXP PMID:28467824
- med1 (mediator complex subunit Med1): involved in, EXP PMID:10625684
- rox3 (mediator complex subunit Med19): involved in, EXP PMID:28467824; IBA
- med31 (mediator complex subunit Med31): involved in, EXP PMID:28467824
- pin1 (peptidyl-prolyl cis-trans isomerase Pin1): involved in, IMP PMID:33410907; IEA
- med7 (mediator complex subunit Med7): involved in, EXP PMID:28467824; IBA
- med6 (mediator complex subunit Med6): involved in, EXP PMID:28467824

Further genes annotated to more specific terms (1):
- rpt4 (proteasome regulatory subunit Rpt4)

GO term: positive regulation of transcription initiation by RNA polymerase II
Any process that increases the rate, frequency or extent of a process involved in starting transcription from an RNA polymerase II promoter.
Identifier: GO:0060261
Synonyms: positive regulation of transcription initiation from RNA polymerase II promoter
Parent terms: is a positive regulation of transcription by RNA polymerase II; is a regulation of transcription initiation by RNA polymerase II; is a positive regulation of DNA-templated transcription initiation
Regulates: positively regulates transcription initiation at RNA polymerase II promoter
Child terms with annotated genes: positive regulation of RNA polymerase II transcription preinitiation complex assembly (2)
